microRNA set: NPHP3
Species: Homo sapiens
Database: miEAA, miRTarBase mature

microRNAs (41):
hsa-miR-6773-5p, hsa-miR-3187-3p, hsa-miR-3663-5p, hsa-miR-4451, hsa-miR-3123, hsa-miR-3121-5p, hsa-miR-4640-5p, hsa-miR-514b-3p, hsa-miR-3176, hsa-miR-4726-5p, hsa-miR-588, hsa-miR-514a-3p, hsa-miR-3124-3p, hsa-miR-6843-3p, hsa-miR-6831-5p, hsa-miR-3927-3p, hsa-miR-8073, hsa-miR-221-5p, hsa-miR-6848-3p, hsa-miR-4435, hsa-miR-3925-5p, hsa-miR-6832-5p, hsa-miR-515-5p, hsa-miR-6744-3p, hsa-miR-4701-5p,
hsa-miR-6131, hsa-miR-4781-3p, hsa-miR-519e-5p, hsa-miR-4755-3p, hsa-miR-6878-3p, hsa-miR-3117-5p, hsa-miR-548s, hsa-miR-4757-5p, hsa-miR-6757-3p, hsa-miR-5695, hsa-miR-192-5p, hsa-miR-519d-5p, hsa-miR-6724-5p, hsa-miR-215-5p, hsa-miR-6508-3p, hsa-miR-3922-3p
